Organism: Homo sapiens
Source: Enrichr library Azimuth Cell Types 2021
Set type: marker genes of a cell type
Resource: https://azimuth.hubmapconsortium.org/

Genes (10):
- ARHGAP6 (Rho GTPase activating protein 6)
- CDH23 (cadherin related 23)
- DOCK8 (dedicator of cytokinesis 8)
- FREM2 (FRAS1 related extracellular matrix 2)
- IGFBP7 (insulin like growth factor binding protein 7)
- PCLO (piccolo presynaptic cytomatrix protein)
- RYR2 (ryanodine receptor 2)
- SLC17A8 (solute carrier family 17 member 8)
- SNCG (synuclein gamma)
- YJEFN3 (YjeF N-terminal domain containing 3)

Set: Sncg+ GABAergic Neuron 2 CL0000617
